Paragangliomas 2
Homo sapiens, Enrichr library Rare Diseases AutoRIF ARCHS4 Predictions

Set type: genes associated with a disease
Resource: https://amp.pharm.mssm.edu/geneshot/

Genes (200):
ADRM1, AFG3L2, AHCY, AK2, ALDOA, ALYREF, APH1A, ARHGAP11A, ATAD2, ATAD3A, BLTP2, C1QBP, CAD, CANT1, CCDC86, CCNA2, CCT3, CCT5, CCT6A, CCT7, CDC20, CDC45, CDC6, CDCA5, CDKN2C,
CEP55, CERS2, CHERP, CLPTM1L, CLUH, CNOT1, CS, CYC1, DARS2, DAZAP1, DDX11, DDX21, DDX54, DHX37, DNM2, E2F1, EEF2, EIF3B, EIF3C, EIF4G1, EIF4H, EIF5A, ESPL1, ESRRA, ETF1,
ETFA, EXO1, FAM120A, FANCI, FASTKD4, FEN1, FMC1-LUC7L2, FOXM1, GANAB, GART, GCN1, GEMIN4, H2AX, HASPIN, HCFC1, HDAC1, HDGF, HNRNPAB, HNRNPF, HNRNPL, HNRNPUL1, IARS2, ICMT, IFRD2, IMPDH2,
INCENP, IPO4, IPO7, IRAK1, KHSRP, KIF2C, KIFC1, LARP1, LMNB1, LMNB2, LONP1, LRPPRC, LRRC59, MAZ, MCM2, MCM3, MCM4, MCM5, MCM7, MDH2, MRPL12, MRPL37, MRPL4, MTHFD1, MYBBP1A,
MYBL2, MYO19, NCAPD2, NCAPD3, NCAPG2, NME2, NOC2L, NOLC1, NOP14, NOP2, NOP9, NSD2, NSUN2, NUP153, NUP188, NUP205, NUP210, PA2G4, PCNX3, PES1, PGAM5, PHB1, PHB2, PHF19, PKMYT1,
PLCB3, PLK1, POLA1, POLD1, POLD2, POLE, POM121, PPIA, PPM1G, PPRC1, PRC1, PRELID1, PRKDC, PRPF19, PRPF8, PRRC2A, PSMA5, PSMD2, PSMD3, PTBP1, PYCR1, RACGAP1, RAVER1, RCC1, REPIN1,
RFWD3, RPL12, RPL29, RPL8, RRM2, SF3B3, SF3B4, SHCBP1, SHMT2, SLBP, SLC1A5, SLC25A10, SLC25A5, SLC27A4, SLC4A2, SMARCD2, SMC1A, SMC4, SMG5, SMPD4, SND1, SNRNP200, SNRPA, SNRPB, SPAG5,
SPR, SSRP1, STIP1, SZRD1, TCF19, TFDP1, THOP1, TICRR, TK1, TOMM40, TPX2, TRAF7, TRAP1, TRIM28, TRIP13, TRRAP, TTLL12, TUFM, TYMS, U2AF2, UBE3C, UPF1, VARS1, WDR5, ZDHHC5
